Organism: Homo sapiens
Source: Enrichr library Virus-Host PPI P-HIPSTer 2020
Set type: human proteins that interact, or are predicted to interact, with a virus or viral protein
Resource: http://phipster.org/

Genes (35):
HNRNPK, GRB2, FN1, ADRB2, DPPA5, MSN, ELAVL1, ESR1, BRCA1, PCBP2, STAT1, B2M, TXN, ITGA4, CLTCL1, TP53, PCBP1, EZR, IGF2BP1, RAD23B, GSTP1, UBC, VARS1, PFAS, STAT3,
EGFR, SUMO1, SUMO2, SRC, CD8A, VCAM1, UBD, TRIM28, SQSTM1, TARS1

Set: Human papillomavirus KC5 E7 (gene: E7)
